Organism: Homo sapiens
Source: Probes & Drugs

Targets (10):
- GRIA1 (glutamate ionotropic receptor AMPA type subunit 1): biochemical pActivity 6.96; cellular pActivity 5.78
- GRIA2 (glutamate ionotropic receptor AMPA type subunit 2): biochemical pActivity 6.13
- GRIA3 (glutamate ionotropic receptor AMPA type subunit 3): biochemical pActivity 5.67; cellular pActivity 5.72
- GRIA4 (glutamate ionotropic receptor AMPA type subunit 4): biochemical pActivity 5.75; cellular pActivity 5.07
- GRIK1 (glutamate ionotropic receptor kainate type subunit 1): biochemical pActivity 7.36; cellular pActivity 7.36
- GRIK2 (glutamate ionotropic receptor kainate type subunit 2): biochemical pActivity 5.1
- GRIK3 (glutamate ionotropic receptor kainate type subunit 3): biochemical pActivity 5.29; cellular pActivity 5.29
- GRIK4 (glutamate ionotropic receptor kainate type subunit 4): biochemical pActivity 5.1
- GRIK5 (glutamate ionotropic receptor kainate type subunit 5): biochemical pActivity 5.1
- MAPT (microtubule associated protein tau): biochemical pActivity 4.4

Compound: (S)-CPW 399
